Organism: Homo sapiens
Source: KEA3, STRING library
Content: functional partners from STRING

Associated proteins (1108):
MAP3K11, MAP2K2, PIK3R3, SPRYD3, CSF1, TERT, WASF1, CARM1, FKBP1A, H3C6, CIMAP2, PAK3, ZNF674, SMAD2, H3C8, CRBN, SMYD2, ERBB2, ERCC6, NOL3, PPP1R3D, DEPTOR, HDAC4, RAB8B, ALK,
PTPRA, STS, GFOD1, VRK1, AR, GAK, PKM, PXN, IGFBP3, BRAF, SHANK1, HCRT, SOX3, ARX, KEAP1, OGT, CHIC1, HSPB3, MEF2A, ANXA10, HOXD13, EZR, CCNB1, BCL2L11, H3-3A,
RBM41, EXOC3L4, CFAP47, MBNL3, RPS6KA1, SFTPB, SRF, EIF4E, LARP1, MKKS, SRGAP2, USP9X, NFKB1, TNF, MYOD1, IL11, RPL3L, REM1, RUFY2, RPTOR, STEEP1, RUNDC3B, SRPK1, MSL3, ITPKC,
CDKN1B, ILKAP, EGF, MYC, HOXC12, OPHN1, MEF2C, MKNK1, TLR4, SOCS3, H4C16, COL1A1, RUFY3, RAP2B, KMT2B, SCO2, H4C9, DDX3X, CCNA2, IFNB1, CLCN4, SLAMF1, MOSPD1, ASB11, HDAC5,
AKT1, RACK1, FASLG, PPP1R3E, ZNF106, PROX1, SUPT16H, SMARCA1, RRAS, TRAF2, THBS1, KCNN3, TAOK1, MSL2, MYD88, ARID1B, UBE2A, CD28, H3C3, H3C14, KDM4A, APOOL, XPO7, CPEB3, COPS7B,
SOS1, AP2A1, PKMYT1, H4C3, USP7, RCC1, CUL4B, IFNA2, MDK, TNFRSF10B, CYSLTR1, TAF1, NOTCH1, KCNN4, PDHA1, MAP3K8, H4C8, SHOX2, BRD7, CSNK2A3, HPRT1, RASGRP1, PEG3, CTLA4, GRIA1,
PPARGC1A, TNS1, CYLD, KSR1, CDC37, SIX4, CAB39, HIF1A, HFE, FOXL2, LEP, PHKA2, FMR1, MGAM, MECP2, DDX41, CC2D1B, ESR1, CDA, SHOX, JUN, KAT5, MAP2, IL6ST, DES,
SPRED2, SIRT1, RAP2A, EIF2AK3, NCK1, EFHC2, PDK2, FXR2, ATP7B, KLF4, PPP1CB, ANXA8L1, BPTF, FGF8, DUSP6, DPP6, DRD2, TIA1, NFATC1, KDM5C, CC2D1A, NCOR1, ARSL, IRF3, HSPB1,
SESN2, HMOX1, F8A1, MTOR, NPEPPS, CDKN3, PRKD1, OXR1, BBC3, ZBTB5, ATP6V0A2, H3-7, CHKA, FGFR2, STIP1, H4C4, HOXC8, LEPR, S100P, IGF1, RELA, TMEM139, CDC25C, YIPF6, ZFX,
FLNC, RANBP3, BGLAP, WDTC1, LAMP2, DOK2, APOE, HSPA8, HOXA13, SST, UPRT, FN1, MMP9, AP2A2, TBK1, HNRNPUL1, CDH1, IL17A, PTCRA, S100A4, ABCB4, NEDD9, GAB2, ICAM1, ARID1A,
SNX12, BRWD3, WBP2NL, MCTS1, FGF2, SLC6A8, HK1, EIF4EBP2, BIRC2, SETD1A, PIAS3, VCAN, CCR5, RPS6KA2, GRB2, EPHB2, AFF2, ANXA8, FKBP5, SYTL5, EEF2, WDR7, SH3KBP1, JUNB, CYP19A1,
MBTPS2, CHEK1, DROSHA, CLTA, H4C11, EDN1, ALG13, UBE2I, REL, LMNB1, UCK1, PDCD4, E4F1, H4C1, DAP, GPRIN1, LMO2, MAPK7, SPO11, SOS2, FLNA, ZNF280C, MAPK8, TRIM63, MAPK9,
BCL10, NFKBIA, MDM2, HOXC6, NPY, H3C2, CENPI, IFNA21, CASP3, GSK3A, TP53INP1, ARAF, PRSS12, APP, PTPN1, JADE3, PRMT6, LIF, WDR5, FANCB, POLA1, GABRR3, GPM6B, ATM, A1BG-AS1,
RRAGD, CA5B, FGF3, SYNRG, NCK2, PPP2CA, FKBP7, ANXA5, CDKN2A, CTNNB1, ATG3, CNOT7, ACTB, DDIT4, HNF4A, PPP1R3C, HDAC1, NTF4, RASA3, STAT5B, EGR1, DLG3, DYRK1A, PYGB, MTMR8,
NSD2, H4C6, UEVLD, IRGC, MAPK1, TSC1, PGR, SESN3, KAT2B, GK, TBL1X, AP2M1, SIRT2, GABRB3, ARMCX5, ANXA4, CDKL5, CREBBP, GRIN2D, EPOR, LMO1, TXLNG, AKT1S1, CD82, EIF4A1,
RHEB, ING3, MAP2K1, SYAP1, GALNT16, AXIN1, LMNA, MALT1, MAPK12, HTR2C, ESS2, EDA2R, KIF21A, TRMT9B, RAB9B, HRAS, CLTC, PLK1, CALM2, ROCK1, RPS6KA5, ANXA13, FOXA1, PRMT1, CDC42,
PDK3, DYRK2, MMP2, BIRC5, DNM2, STAT1, CSNK2B, PEG10, RRAGC, FXR1, PPM1A, EIF4G1, ATG13, P4HA1, FRMPD4, PTPN3, SIX2, MAPK14, KAT8, RALGDS, IL1RAPL1, LZTS3, HASPIN, DUSP2, H3-5,
YBX1, NFKB2, TRAF6, MORF4L1, TXNDC9, GSK3B, PIN4, MAPK15, CALB2, ADISSP, GRIN1, H4C14, ASF1A, STAT4, IFNA17, MAP2K6, UPF3B, SLC25A16, ASCL2, CYLC1, ANXA7, FOSL1, CYCS, UBOX5, MYO18A,
H4C2, BAK1, IL6, TUBA1A, RTL10, ARSJ, BRCA1, KITLG, RAPGEF3, EDAR, CELSR2, ARF3, PABPN1, NKAP, AKAP1, PPP6C, ITPKB, H3C7, CARD11, TM4SF5, BTBD2, RPS19, FXYD1, PLD2, PDPK1,
CLIP1, WBP2, EXOC5, SEPTIN6, TP73, PASD1, RPS6KA6, NUMB, PGK1, RRAGB, HMGN2, PPARG, IRS1, ANXA3, ABCB7, RASA2, ATRX, CXorf58, SPRY2, IGF2BP3, FGF19, H3C4, DUSP10, ACOT9, PTEN,
RELB, RP2, HOXC10, PRDM16, TADA3, FAM20C, TSC2, H3C13, RUBCN, DMD, TPM1, DLX2, DLG4, RBFOX1, FAM53B, CXorf38, HDAC7, HSP90AA1, DOCK11, OPRK1, STXBP1, GDI1, CSNK2A1, CDKN1A, H3C10,
CAVIN1, SMARCA4, CCNB2, HSPB2, PARP1, APOO, TPO, IDNK, PUDP, RCOR1, TRRAP, TAB2, NKX2-1, QTRT2, WDFY2, RAP2C, MAP3K2, IKBKG, ZNF41, IQGAP1, SIK1, BTBD1, CISH, ROS1, GPR173,
AGO2, H4C15, IGBP1, KIDINS220, MYT1, NFKBIB, CD44, LDLR, GATA4, PPP1R3B, PHF21A, CSDC2, IRF2, IGFBP1, HTR7, ANXA11, SIN3A, IGF2, KAT2A, ELK1, IL10, RUNX2, PTPA, ALB, GAPDH,
MITF, IL2, FOSL2, ACTG1, ENOX2, PIK3CG, PHF6, PTPN11, KCNN2, RAF1, RUFY1, AP1S2, HOXA5, SCML2, WRN, BCL2L13, BCL2A1, H2AZ1, CDR2, NME2, STAT5A, RPGR, PTTG1, AHR, MAP3K1,
PPP1CA, SETD7, CLEC3B, MAP7D2, TNK1, ATP6AP2, F8A2, IKBKB, DDX18, CREM, SHC1, S100B, TNIP2, CEBPB, IPO13, ATF4, ZNF711, TYR, SMARCE1, ZMYM5, TPM2, RPS6, ARHGEF12, PVR, TENT5D,
PLEK, PTP4A3, POTEJ, STRADB, H4C12, KMT2D, CELSR1, NF2, CASK, SLC2A1, SETBP1, PBK, GAD1, DLX5, CXCL8, PPP3CB, NGF, TP53, GCK, NF1, TENM1, H3C11, CCT2, AGTR2, H3C15,
E2F1, RPL11, SULT2B1, MAPK6, PRPS1, DUSP1, CALB1, POLRMT, HNRNPH1, ANXA2, HOXC11, RAP1A, MCL1, H3C12, NTRK2, EEF2K, FBXO5, PIK3CB, FADD, NFE2L2, SMS, NHERF1, NAPRT, CDK1, IL6R,
GTF2F1, SIRT6, EPO, RICTOR, PRPS2, MSL1, STMN1, STAG2, GRIN2A, DICER1, WDR44, AGO1, LMNTD2, MYOM2, MBP, HPX, BDNF, SOX2, RRM2B, DNMT3B, JAK2, TINF2, EGFR, DYNLT3, INS,
PEA15, MAPK13, GNRH2, PPP1R12A, HTR2A, DLX1, NSD1, MAGI1, PYGL, SMARCA2, MSN, HMGN5, RLIM, BCLAF3, MAPT, HGF, RASAL1, NRAS, PKN2, TUBA1B, ING2, VEGFA, BECN1, POLI, TLR2,
POTEI, ARHGEF7, CDC25B, PASK, EIF4A2, TGFB1, GRIN2B, RPS6KA4, SH2D1A, CCL2, IGF2BP1, S100A3, LMNB2, SCML1, NHS, DDIT3, BMX, ST8SIA3, H1-0, GAD2, NME1-NME2, PHC1, XRCC4, PIK3R2, IFNAR1,
BCL2L1, EIF4G2, MYBPC2, UBL4A, DUSP4, SPRY4, AREG, RRAGA, GNA13, SPIN3, TNFRSF1A, A2M, CD48, IL17RD, GHDC, KDM4C, SULT1E1, TGM2, H2AC20, ZBTB16, HDAC6, DOCK8, FYN, RAC2, KDM1A,
LMNTD1, TADA2A, PLK5, IL5, DNMT3A, H3-3B, H2AC18, GNAS, PPP1R15A, RRM2, AMMECR1, COG1, LOX, LARP1B, ATF1, RUNDC3A, RADX, TH, LGALS4, FKBP1C, CBX5, AP2B1, DIAPH2, CNTF, BAD,
H2BC21, RBMX, ARHGAP31, MON2, FRS2, TSPAN7, HUWE1, SSRP1, RDX, EEPD1, CLEC11A, CDC20, ARHGEF6, CXXC1, PTK2, CTPS2, LHFPL1, CDC25A, FDPS, MAP7D3, HCCS, GNA12, COPB2, CDHR1, CCL4,
SH3GL2, IL17RA, CASP9, BMP2, VCL, IFNG, GCG, EIF2S3, MDM4, TBX21, CALM3, RAB8A, CELSR3, DCAF12L1, PRDX4, NCOR2, THOC2, POTEF, PLA2G4A, HDX, CSNK2A2, HMGN1, WAC, SNX27, APBB1,
NUP62CL, NR4A2, CBX3, PHEX, PIK3C3, OSTF1, KDM1B, MOSPD2, INPP1, POU5F1, OSM, SLC9A3, TP63, ANAPC13, FGF1, PDP1, BCL3, SLC25A43, TP53AIP1, PTBP1, PDK1, PEPD, TTR, IGF1R, GADD45A,
PIGA, IRF4, PLD1, IL1B, ZNF81, RAB19, CRH, EDARADD, LRIF1, GAMT, HOXC9, SLC2A4, GAB1, ST8SIA2, RAB5C, CELF1, SOX21, PAK1, DLX6, PYGM, AGO4, GRIK2, BRCA2, NKRF, PIK3C2B,
SNX29, TUBGCP3, CSF2, PQBP1, MORF4L2, MAPK4, CORT, PPP2R3B, KMT5A, YBX3, BMI1, MAPKAP1, MET, STAT6, PABIR2, SLC9A1, EP300, PPM1D, EZH2, PLG, ZDHHC15, MXD1, TRPM6, DNMT3L, CSE1L,
CRK, CEBPA, ARID2, EDA, CD40, NR3C1, BUB1, TNFAIP2, HP, OGG1, RAB9A, HOXC13, UBE3A, SMAD3, PSMD10, CALM1, APAF1, KRABD4, DUSP7, CSN3, FOXO1, ZIC2, H4C5, POMC, RALA,
ATP7A, PSMC6, NEK2, RNF144B, CCNA1, AP2S1, SPP1, MAP2K3, GABRA3, MAP2K5, MGAT5, PRR5, CST8, AMER2, ADCY5, MTA2, RAB40AL, AKAP6, NLGN4X, SMG1, MLST8, EIF4B, RRN3, PABIR3, SESN1,
XIAP, ARC, STAR, TAF1L, BNIP3, EIF4EBP1, PI3, MAPK3, PDGFRB, ACSL4, VCX3A, EIF1AX, ANXA9, FOS, MAPK11, FGFR1, PIK3R1, ILK, RAB27B, EHMT2, EIF2S1, ASNS, FGFR3, HDAC2, CASP8,
STAT3, NFATC4, VIM, PPP1CC, CBX1, SLC32A1, FYB1, MED14, NR4A1, GBA1, FBXO43, SRC, PIK3CD, DOT1L, RAB5A, HPGDS, BLM, PIK3CA, UBA1, TATDN3, BHLHE40, NTF3, DMXL1, CSTF2, ATP11C,
RBBP7, FOXO3, CAMKK2, RPL22L1, H4C13, SNRPN, CEP290, KLHL15, KLHL4, POTEE, SPRY1, FOSB, ROCK2, EGR2, RHOA, GOT2, STK11, FGF13, STK26, CCND1, NFATC3, KRT18, PIK3R5, IGF2BP2, EFNB1,
DNMT1, NOS2, KDM6A, RRAS2, SH3BGRL, MFAP1, SMAD4, GMFB, ATF3, ZNF507, FUNDC1, PPP1R3A, ARHGAP6, GPHN, ATIC, RAB5B, RAB27A, L1CAM, H3C1, GABRR1, ERC1, AKAP13, SLC6A3, PTPN6, PTGS2,
SLC9A7, DDX5, CNKSR2, SKP2, TBC1D7, MAP2K7, RPL5, RPS20, NGDN, HK2, CREB1, NR2C2, CTTNBP2, TP53BP2, TAB3, PPP2R3A, TP53BP1, H3-4, KRAS, DUSP5, XPO1, IRS2, F8A3, VPS35L, H2AX,
ARPC1A, MPC1, SIM1, APOBEC3G, ANXA1, GPR27, ANXA6, ERVW-1

Kinase: RPS6KA3 (ribosomal protein S6 kinase A3)
